Phenotype: utilization of nitrogen source: abnormal
Species: Saccharomyces cerevisiae S288C
Database: Saccharomyces Genome Database phenotype annotations
Description: The ability to utilize the specified compound as a source of nitrogen.
Child terms with annotated genes: utilization of nitrogen source: abnormal (2-aminoadipic acid) (2); utilization of nitrogen source: abnormal (aromatic amino acid) (1)

Genes whose perturbation gives this phenotype (1):
- GVP36 (Gvp36p): null, classical genetics, nitrogen starvation, arrest with 20% budded cells compared to the wt unbudded arrest, indicative of defective nitrogen st PMID:18156177; null, classical genetics, nitrogen supplementation, delayed recovery from nitrogen starvation and delayed mitotic exit PMID:18156177

Further genes annotated to more specific terms (3):
ARO8 LYS2 LYS5
